endothelial cell activation involved in immune response
Gallus gallus, Gene Ontology annotations

A change in the morphology or behavior of an endothelial cell resulting from exposure to an activating factor such as a cellular or soluble ligand, leading to the initiation or perpetuation of an immune response.

Identifier: GO:0002264
Parent terms: is a cell activation involved in immune response; is a endothelial cell activation
Aspect: biological process
Evidence codes: IBA biological aspect of ancestor; IEA electronic annotation

Genes annotated directly (1):
- TCIM (transcriptional and immune response regulator): involved in, IBA; IEA
